FOXA transcription factor networks
Rattus norvegicus, NCI-Nature Pathway Interaction Database, Enrichment Map gene sets

Note: members projected from human orthologs

Genes (3):
Foxa1, Foxa2, Foxa3
